CaMK IV-mediated phosphorylation of CREB
Homo sapiens, Harmonizome dataset Reactome Pathways 2024

Link: https://reactome.org/PathwayBrowser/#/R-HSA-111932
Set type: pathway
Association: protein-pathway associations from curated pathways
Measurement: association by literature curation

Genes (10):
- CAMK2G (calcium/calmodulin dependent protein kinase II gamma)
- CAMKK2 (calcium/calmodulin dependent protein kinase kinase 2)
- CALM1 (calmodulin 1)
- CAMK2A (calcium/calmodulin dependent protein kinase II alpha)
- CAMK4 (calcium/calmodulin dependent protein kinase IV)
- CAMK2B (calcium/calmodulin dependent protein kinase II beta)
- CAMKK1 (calcium/calmodulin dependent protein kinase kinase 1)
- CREB1 (cAMP responsive element binding protein 1)
- CAMK2D (calcium/calmodulin dependent protein kinase II delta)
- KPNA2 (karyopherin subunit alpha 2)
